Organism: Homo sapiens
Source: Harmonizome dataset Reactome Pathways 2014
Set type: pathway

Genes (266):
CDC27, PSMD4, PSMB1, PSMA1, H3-3A, H4C1, H2AX, RB1, CENPQ, LEMD2, H2BC17, PSMD11, MAU2, ENSA, PSMB10, GORASP1, PSME1, PSMB7, NCAPD3, VRK1, PLK1, H2BC13, PSMA2, NUP93, ESPL1,
CSNK2B, CENPA, RAB1A, NCAPH2, UBB, H2AC14, ZW10, SPDL1, STAG1, H2AB1, H2AC7, CENPF, NEK9, SMC1A, H2BC3, KNTC1, H2BC4, H2BC21, CDCA8, TPR, BUB1, CENPN, STAG2, CENPP, TAOK1,
H2BC12, BLZF1, MAD1L1, H2AC6, H2AC4, CSNK2A2, PSME4, ANAPC10, PPP1CC, ANAPC11, AHCTF1, HDAC8, PPP2R5B, PDS5B, CENPI, PSMA6, SMC2, PRKCB, POM121, SGO1, SKA1, PPP2R2D, SKA2, PSMB8, MAPRE1,
NUP107, H3C1, H2BC11, GORASP2, LMNA, FBXO5, NUDC, PSMB4, PSMD13, NUP133, BIRC5, PSMF1, LPIN1, ANAPC2, KIF2C, DSN1, CENPK, PSMD6, PPP2R5C, CLASP2, NUP58, PPP2CA, TMPO, CDC16, H2BC14,
UBE2C, H3-4, NUP205, AAAS, ANKLE2, NUP50, SMC4, PSMC1, PPP2R1B, PSMA7, ZWILCH, RPS27, ERCC6L, MCPH1, BUB3, PSMA4, PSMD8, CNEP1R1, UBA52, ANAPC4, B9D2, NUP155, PAFAH1B1, PHF8, KIF2B,
SPC24, NUP37, PSMA3, PSMC6, PSMA5, PSMD12, CENPM, LPIN3, NUP160, H2BC9, PSME3, PSME2, ANAPC7, UBE2D1, PPP2R5E, NCAPG, ITGB3BP, KIF2A, CLIP1, NUP62, AURKB, LEMD3, CCNB1, MIS12, CENPC,
CCNB2, RAE1, MAD2L1, LMNB1, RANGAP1, RANBP2, VRK2, NDEL1, CSNK2A1, PSMB5, WAPL, H2AC20, UBE2E1, CENPL, NUP153, H2AC18, PSMD10, KIF20A, BANF1, NEK7, PPP2R5A, USO1, SEC13, NDC80, NSL1,
PPP2R5D, CKAP5, SEH1L, KMT5A, CTDNEP1, NUP54, NUP188, CDC23, PTTG1, ZWINT, NUP210, SPC25, CDC20, PSMC5, PSMD3, PSMC4, NIPBL, PSMB9, MAPK3, NUF2, SGO2, H2BC12L, RAD21, NCAPH, H2BC15,
H2BC26, BUB1B, NCAPG2, NEK6, RPS27A, CENPO, SMC3, PSMB6, PSMB11, CLASP1, H2BC1, RCC2, H3C15, UBC, NUP88, KNL1, NUP214, PRKCA, KIF23, CDK1, PSMB2, XPO1, ANAPC1, PSMD1, PSMC2,
CENPT, SET, H2BC5, MAPK1, PPP2CB, PSMD14, PSMD9, PPP2R2A, NUP98, NUP43, KIF18A, CENPH, PSMD5, PSMB3, CDCA5, GOLGA2, EMD, INCENP, NUP35, PMF1, MASTL, NUP85, CDC26, RAB1B, CENPE,
PSMC3, ARPP19, RAB2A, ANAPC5, LPIN2, NDE1, H2AZ1, PSMA8, NUP42, PDS5A, NCAPD2, CENPU, PSMD7, CENPS, PPP2R1A, PSMD2

Gene list: M Phase
A cell cycle phase during which nuclear division occurs, and which is comprises the phases: prophase, metaphase, anaphase and telophase. (Gene Ontology, GO_0000279)
Link: http://www.reactome.org/PathwayBrowser/#/R-HSA-68886
